# cysteinyl leukotriene receptor activity

Organism: Canis lupus familiaris
Source: Gene Ontology annotations
Aspect: molecular function
Evidence codes: IBA biological aspect of ancestor

Combining with a cysteinyl leukotriene to initiate a change in cell activity. Cysteinyl leukotrienes are leukotrienes that contain a peptide group based on cysteine.

Genes annotated directly (2):
- CYSLTR1 (cysteinyl leukotriene receptor 1): enables, IBA
- CYSLTR2 (cysteinyl leukotriene receptor 2): enables, IBA

Identifier: GO:0001631
Synonyms: CysLT receptor
Parent terms: is a leukotriene receptor activity
